Relations of Homo sapiens TAF5 in curated interaction databases, through Pathway Commons

TAF5 interacts with AK6 (HPRD) [PMID 9045704, 11406595, 11564863, 12601814]; ANAPC10 (BioGRID) [PMID 26344197]; ATG16L1 (BioGRID) [PMID 30196744]; BRD2 (BioGRID) [PMID 30554943, 31753913]; BRD3 (BioGRID) [PMID 30554943, 31753913]; BRDT (BioGRID) [PMID 30554943]; CDC16 (BioGRID) [PMID 26344197]; CDC27 (BioGRID) [PMID 26344197]; CDK7 (IntAct/BioGRID) [PMID 29568061]; CIC (BioGRID) [PMID 29844126]; CIT (BioGRID) [PMID 31586073]; CPSF1 (BioGRID/HPRD) [PMID 9311784]; CUL3 (IntAct/BioGRID) [PMID 21145461]; DLST (IntAct/BioGRID) [PMID 29128334]; DYRK2 (IntAct/BioGRID) [PMID 32707033]; ELF1 (IntAct/BioGRID) [PMID 35140242]; ELF2 (IntAct/BioGRID) [PMID 35140242]; ELF4 (IntAct/BioGRID) [PMID 35140242]; ELK3 (IntAct/BioGRID) [PMID 35140242]; ESR1 (IntAct/BioGRID) [PMID 31527615]; ESR2 (BioGRID) [PMID 29509190]; FEV (IntAct/BioGRID) [PMID 35140242]; GTF2A1 (BioGRID) [PMID 17643375]; GTF2F2 (BioGRID/HPRD) [PMID 8758937, 10373431]; H3-3A (IntAct) [PMID 20953165].
TAF5 interacts with H3-3B (IntAct) [PMID 20953165]; H3-4 (BioGRID) [PMID 17884155, 20850016, 20953165]; H3C1 (IntAct/BioGRID) [PMID 29568061]; H3C10 (IntAct/BioGRID) [PMID 29568061]; H3C11 (IntAct/BioGRID) [PMID 29568061]; H3C12 (IntAct/BioGRID) [PMID 29568061]; H3C2 (IntAct/BioGRID) [PMID 29568061]; H3C3 (IntAct/BioGRID) [PMID 29568061]; H3C4 (IntAct/BioGRID) [PMID 29568061]; H3C6 (IntAct/BioGRID) [PMID 29568061]; H3C7 (IntAct/BioGRID) [PMID 29568061]; H3C8 (IntAct/BioGRID) [PMID 29568061]; H4C1 (BioGRID) [PMID 27248496, 30804502]; H4C11 (BioGRID) [PMID 27248496, 30804502]; H4C12 (BioGRID) [PMID 27248496, 30804502]; H4C13 (BioGRID) [PMID 27248496, 30804502]; H4C14 (BioGRID) [PMID 27248496, 30804502]; H4C15 (BioGRID) [PMID 27248496, 30804502]; H4C16 (BioGRID) [PMID 27248496, 30804502]; H4C2 (BioGRID) [PMID 27248496, 30804502]; H4C3 (BioGRID) [PMID 27248496, 30804502]; H4C4 (BioGRID) [PMID 27248496, 30804502]; H4C5 (BioGRID) [PMID 27248496, 30804502]; H4C6 (BioGRID) [PMID 27248496, 30804502]; H4C8 (BioGRID) [PMID 27248496, 30804502].
TAF5 interacts with H4C9 (BioGRID) [PMID 27248496, 30804502]; HNF4A (IntAct/BioGRID) [PMID 35140242]; IKZF1 (BioGRID) [PMID 35583604]; IKZF3 (BioGRID) [PMID 35583604]; KAT2A (IntAct/HPRD) [PMID 10373431, 11406595]; KAT2B (HPRD) [PMID 11564863, 12601814]; KIF14 (BioGRID) [PMID 31586073]; KIF21B (IntAct/BioGRID) [PMID 26496610]; KIFAP3 (IntAct/BioGRID) [PMID 26496610]; KLF15 (IntAct/BioGRID) [PMID 35140242]; KLF16 (IntAct/BioGRID) [PMID 35140242]; KLF8 (IntAct/BioGRID) [PMID 35140242]; MAD2L1 (BioGRID) [PMID 33961781]; MAGEA9 (BioGRID) [PMID 33961781]; MAGEA9B (BioGRID) [PMID 33961781]; MCAT (IntAct/BioGRID) [PMID 28514442, 33961781]; MED26 (IntAct/BioGRID) [PMID 21729782]; NFIX (IntAct/BioGRID) [PMID 35140242]; NFYC (IntAct/BioGRID) [PMID 35140242]; NR2C2 (BioGRID) [PMID 30463901]; PHIP (BioGRID) [PMID 31753913]; PRKN (BioGRID) [PMID 35256949, 35509820]; RNPS1 (BioGRID) [PMID 33961781]; SERPINB2 (IntAct/BioGRID) [PMID 28514442]; SF3B3 (HPRD) [PMID 11406595, 12601814].
TAF5 interacts with SMAD1 (BioGRID) [PMID 27703004]; SMAD2 (BioGRID) [PMID 27703004]; SOX4 (BioGRID) [PMID 23884650]; SP100 (BioGRID) [PMID 31753913]; SPATA25 (BioGRID) [PMID 33961781]; SUPT3H (IntAct/BioGRID/HPRD) [PMID 10373431, 11406595, 11564863, 12601814]; TADA2A (HPRD) [PMID 10373431]; TADA3 (IntAct/HPRD) [PMID 10373431, 11406595]; TAF1 (BIND/IntAct/DIP/BioGRID/HPRD) [PMID 7680771, 9045704, 11564863, 12808131, 22939629, 23292512 and 3 more]; TAF10 (IntAct/DIP/BioGRID/HPRD) [PMID 9603525, 10373431, 11406595, 12601814, 14580349, 17375202 and 3 more]; TAF11 (DIP/BioGRID/HPRD) [PMID 9045704, 14580349, 23292512, 29111974]; TAF12 (IntAct/DIP/BioGRID/HPRD) [PMID 9045704, 9603525, 11406595, 11564863, 12601814, 23292512 and 2 more]; TAF13 (DIP/BioGRID) [PMID 17643375, 22939629, 23292512]; TAF15 (BioGRID/HPRD) [PMID 9488465]; TAF1L (BioGRID) [PMID 22939629]; TAF2 (IntAct/BioGRID/HPRD) [PMID 10373431, 11406595, 11564863, 12601814, 14580349, 26344197]; TAF3 (IntAct/DIP/BioGRID) [PMID 20953165, 22939629, 23292512, 33961781]; TAF4 (IntAct/DIP/BioGRID/HPRD) [PMID 9603525, 10373431, 11406595, 11564863, 12601814, 14580349 and 2 more]; TAF5L (IntAct/HPRD) [PMID 10373431, 11406595, 12601814]; TAF6 (IntAct/DIP/BioGRID/HPRD) [PMID 9045704, 9603525, 10523658, 11406595, 11564863, 12601814 and 5 more]; TAF6L (HPRD) [PMID 11406595, 12601814]; TAF7 (IntAct/DIP/BioGRID/HPRD) [PMID 9045704, 9603525, 11564863, 14580349, 22939629, 23292512 and 1 more]; TAF7L (IntAct/BioGRID) [PMID 28514442, 33961781]; TAF8 (IntAct/DIP/BioGRID/HPRD) [PMID 14580349, 17375202, 23292512, 26186194, 28514442, 33961781]; TAF9 (IntAct/DIP/BioGRID/HPRD) [PMID 9045704, 11406595, 11564863, 12601814, 17355863, 22939629 and 2 more].
TAF5 interacts with TAF9B (BioGRID) [PMID 15899866, 26344197]; TBP (IntAct/DIP/BioGRID/HPRD) [PMID 7680771, 7744009, 8858156, 9045704, 9153318, 9311784 and 13 more]; TBPL1 (BioGRID) [PMID 17643375]; TP53 (BioGRID) [PMID 15053879, 35831314]; TRIM67 (BioGRID) [PMID 36215168]; TRRAP (IntAct/BioGRID/HPRD) [PMID 10373431, 11406595, 11564863, 12601814, 15870280]; UBE2I (BioGRID) [PMID 15637059]; WDR76 (BioGRID) [PMID 27248496]; YY1 (IntAct/BioGRID) [PMID 35140242]; ZCCHC10 (BioGRID) [PMID 33961781]; ZNF585A (BioGRID) [PMID 26496610].
TAF5 is affected by zinc atom (IntAct) [PMID 9603525, 10373431, 10591645, 11406595, 14681455, 15115762 and 2 more].
TAF5 is in a complex with ATXN7 (IntAct/CORUM) [PMID 9603525, 10373431, 10591645, 11406595, 12601814, 14681455 and 4 more]; ATXN7L3 (IntAct) [PMID 9603525, 10373431, 10591645, 11406595, 14681455, 15115762 and 2 more]; ENY2 (IntAct) [PMID 9603525, 10373431, 10591645, 11406595, 14681455, 15115762 and 2 more]; GTF2A1 (CORUM) [PMID 2247058]; GTF2A2 (CORUM) [PMID 2247058]; GTF2B (CORUM) [PMID 2247058]; KAT2A (IntAct/CORUM) [PMID 9603525, 10373431, 10591645, 11406595, 12601814, 14681455 and 4 more]; SF3B3 (CORUM) [PMID 9603525, 10373431, 10591645, 12601814, 15115762, 15899866]; SUPT3H (IntAct/CORUM) [PMID 9603525, 10373431, 10591645, 11406595, 12601814, 14681455 and 4 more]; TADA3 (IntAct/CORUM) [PMID 9603525, 10373431, 10591645, 11406595, 12601814, 14681455 and 4 more]; TAF1 (IntAct/CORUM) [PMID 2247058, 7729427, 8663456, 8858156, 8890175, 9045704 and 15 more]; TAF10 (IntAct/CORUM) [PMID 2247058, 7729427, 8663456, 8858156, 8890175, 9603525 and 19 more]; TAF11 (IntAct/CORUM) [PMID 2247058, 7729427, 8663456, 8858156, 8890175, 9045704 and 15 more]; TAF12 (IntAct/CORUM) [PMID 2247058, 7729427, 8663456, 8858156, 8890175, 9045704 and 20 more]; TAF13 (IntAct/CORUM) [PMID 2247058, 7729427, 8858156, 8890175, 9603525, 9695952 and 11 more]; TAF15 (CORUM) [PMID 8890175]; TAF2 (IntAct/CORUM) [PMID 2247058, 9603525, 9695952, 9836642, 10373431, 10591645 and 16 more]; TAF3 (IntAct/CORUM) [PMID 2247058, 9695952, 12237304, 14681455, 16531235, 19308322 and 5 more]; TAF4 (IntAct/CORUM) [PMID 2247058, 7729427, 8663456, 8858156, 8890175, 9603525 and 20 more]; TAF4B (IntAct/CORUM) [PMID 8858156, 9695952, 12237304, 14681455, 16531235, 19308322 and 5 more]; TAF5L (IntAct/CORUM) [PMID 9603525, 10373431, 10591645, 11406595, 12601814, 14681455 and 4 more]; TAF6 (IntAct/CORUM) [PMID 2247058, 7729427, 8663456, 8858156, 8890175, 9045704 and 21 more]; TAF6L (CORUM) [PMID 9603525, 10373431, 10591645, 12601814, 15115762, 15899866]; TAF7 (IntAct/CORUM) [PMID 2247058, 7729427, 8663456, 8858156, 8890175, 9603525 and 18 more]; TAF8 (IntAct) [PMID 9695952, 12237304, 14681455, 16531235, 19308322, 23292512 and 4 more].
TAF5 is in a complex with TAF9 (IntAct/CORUM) [PMID 2247058, 7729427, 8663456, 8858156, 8890175, 9045704 and 21 more]; TAF9B (CORUM) [PMID 15899866]; TBP (IntAct/CORUM) [PMID 2247058, 7729427, 8663456, 8858156, 8890175, 9045704 and 15 more]; TRRAP (IntAct/CORUM) [PMID 9603525, 10373431, 10591645, 11406595, 12601814, 14681455 and 4 more]; USP22 (IntAct) [PMID 9603525, 10373431, 10591645, 11406595, 14681455, 15115762 and 2 more].